microRNA set: GO0070207 protein homotrimerization
Species: Rattus norvegicus
Database: miEAA, miRWalk GO mature

microRNAs (2):
rno-miR-290, rno-miR-292-5p
